oocyte maturation defect 3
Homo sapiens, GenCC gene-disease validity submissions

Identifier: MONDO:0021574

Genes (1):
- ZP3 (zona pellucida glycoprotein 3): moderate (autosomal dominant, Ambry Genetics); strong (autosomal dominant, Labcorp Genetics (formerly Invitae)) PMID:28646452 PMID:28886344; strong (autosomal dominant, PanelApp Australia) PMID:28886344 PMID:30810869
